# S1PR2

Organism: Homo sapiens
Source: miEAA, NPInter mature

microRNAs (15):
hsa-miR-205-3p, hsa-miR-3153, hsa-miR-182-3p, hsa-miR-1275, hsa-miR-637, hsa-miR-4310, hsa-miR-188-3p, hsa-miR-1237-3p, hsa-miR-1179, hsa-miR-96-3p, hsa-miR-1271-5p, hsa-miR-625-3p, hsa-miR-3166, hsa-miR-1324, hsa-miR-421
